# HOXC13 (homeobox C13)

Organism: Homo sapiens
Source: ChEA3 tissue library, pancreas
Content: genes co-expressed with the factor in samples of this tissue

Co-expressed genes (300):
PSMC4 HHIPL2 PAF1 FBL BARX1 HMX3 TMEM278 TIMM50 RPS16 CARD18 MED29 HOXC10 AKT2 RP11-125H8.1 HMX2 HOXC12 ELOVL2 FBXO27 FOXO1B TBX1 EIF3K CTB-14A14.2 TRIM6 HOXC11 RP11-126O22.1
CYB5R2 ACOT12 CIMAP1D EID2 SUPT5H PRAME FBXO17 DLL3 CEND1 PAX2 FZD9 ZNF780B ESX1 RP11-146E13.5 PRR35 SAMD4B HTR1B ACP7 RP11-501C14.7 NRIP3 DDX43 UBE2S NFKBIB ZNHIT6 RGS20
VAX1 OOEP KCNQ5 MT1L PPP1R14A MYBL1 GNA12 RP11-561N12.6 RRM2 ATF5 CTPS1 POLR1E DDIAS DRAP1 B4GALNT1 CGAS RP11-126O22.9 AVPR2 MICB AC008427.2 CEP55 MRPS12 ZNF878 BTG4 RP11-561N12.5
RP11-126O22.2 CLTA RP11-71B7.1 RUMY2 SLC35F2 H3P4 MAP3K10 FAM43A MCOLN2 RP11-126O22.11 ATP8B3 ARHGAP11A PTCHD3 EFHD1 EIF4G2 CBX3 TPX2 TP53TG3B RP1-302G2.5 OSTM1 CEP20 MELK KHSRPP1 RBM24 NRG2
IL31RA PLEKHG2 INHBB CEP85 RUMY4 CCNP EIF3B SATB2 ADORA2B ANKRD63 RP11-126O22.6 RACGAP1 KIF4A CDCA5 MFGE8 MRGBP EPDR1 NXN FHL2 ABCC1 NIPA1 CENPVL3 CIP2A LRFN1 RP11-126O22.7
PITX3 DYRK1B RP11-126O22.5 MED15P5 RP11-496I2.5 LA16C-60H5.7 RP11-126O22.8 BUB1 RFLNB ARHGAP19 KIF25 LRRC14B INPP5A CENPVL1 RP11-141O19.1 SH2D5 CCT6A SLC10A4 GARIN2 GATA5 CA8 EIF5A2 AKAP12 EIF3EP1 KIF23
GRHPR RP11-126O22.10 RHPN2 RP11-834C11.12 OTUB2 ECH1 UBE2M SGO2 ERLIN1 CYP26C1 OR2AG2 WDR76 NUP98 KRR1 RUMY1 BIRC5 AFAP1L2 PABIR2 PSMD13 PRC1 U2AF2 UBASH3B RPS6P8 ERCC6L PRIM2
ANLN GAS2L3 MREG WT1 MGAT5B RBFA CABYR TYMS BUB1B HJURP DLX3 DPY19L2P1 SLC26A2 RP11-55J15.2 RNF182 P3H2 CDCA8 KRT32 RPL29P23 GINS1 CENPI CENPA GPIHBP1 SPAG5 HSF2BP
BNIP3P17 CCP110 BUB3 RP11-654E17.2 OIP5 DLX2 ZNF546 DEPDC1 RP13-766D20.1 PCDHB17P SARS2 SPDL1 ALYREF ALX4 MRTO4 STEAP1B WBP1L HOXB7 MTFR1 AC090505.5 NF2 C1QTNF12 AC114776.1 GOLM2P1 HERC4
FIGNL1 RAP2CP1 HOXC6 POFUT1 CHD5 SPDYE20P OVOL3 PGAM5 NEU3 LRRC8C RP11-564D11.3 DNAJC9 NEU4 PGAM1 ASCC1 RPL7P3 MERTK CENPH SNX18P7 RP11-126O22.4 NOLC1 CBL CHEK1 KNL1 ZNF215
DPY19L1 KLHL5 TMEM41B SSX4 SSX4B ACTN4 NABP2 CRIPTOP7 RASL11A KLHL4 TCAM1P EMD LXN RRS1 CCDC137 BFAR RP11-243J16.8 TNNT1 NETO2 VIM KCNH4 NEMP1 RP11-126O22.3 RP3-525L6.2 ELMOD1
CHRNA10 RP11-1223D19.1 PHLDA2 ARHGAP29 CENPO KCTD5 KIF11 DHH CTD-2006C1.10 GDF5 ITPRIPL1 GATA2 UBA2 YBX2 CNTROB IPO7 SPDYE17 TWNK SPMAP2 NAP1L4 YIF1B FLVCR2 ARSI CYP1B1 GALNT7
